# Odorant binding proteins (OBP)

Organism: Drosophila melanogaster
Source: FlyBase gene groups

Members (52):
lush Obp18a Obp19a Obp19b Obp19c Obp19d Obp22a Obp28a Obp44a Obp46a Obp47a Obp47b Obp49a Obp50a Obp50b Obp50c Obp50d Obp50e Obp51a Obp56a Obp56b Obp56c Obp56d Obp56e Obp56f
Obp56g Obp56h Obp56i Obp57a Obp57b Obp57c Obp57d Obp57e Obp58b Obp58c Obp58d Obp59a Obp69a Obp73a Obp83a Obp83b Obp83cd Obp83ef Obp83g Obp84a Obp85a Obp8a Obp93a Obp99a Obp99b
Obp99c Obp99d

Identifier: FBgg0000175
